Organism: Homo sapiens
Source: Harmonizome dataset GDSC Cell Line Gene Expression Profiles
Set type: cell line
Association: gene-cell line associations by differential expression of gene across cell lines
Measurement: gene expression by microarray

High expression (95):
- TARBP2 (TARBP2 subunit of RISC loading complex)
- DNAAF5 (dynein axonemal assembly factor 5)
- PCBP2 (poly(rC) binding protein 2)
- NEMF (nuclear export mediator factor)
- LRFN4 (leucine rich repeat and fibronectin type III domain containing 4)
- EIF3B (eukaryotic translation initiation factor 3 subunit B)
- ATP5MC2 (ATP synthase membrane subunit c locus 2)
- PRR13 (proline rich 13)
- PRPS2 (phosphoribosyl pyrophosphate synthetase 2)
- GNA12 (G protein subunit alpha 12)
- MRM2 (mitochondrial rRNA methyltransferase 2)
- IMPACT (impact RWD domain protein)
- NUBPL (NUBP iron-sulfur cluster assembly factor, mitochondrial)
- VRK2 (VRK serine/threonine kinase 2)
- PTCD3 (pentatricopeptide repeat domain 3)
- DCTN2 (dynactin subunit 2)
- SMUG1 (single-strand-selective monofunctional uracil-DNA glycosylase 1)
- NPFF (neuropeptide FF-amide peptide precursor)
- TSFM (Ts translation elongation factor, mitochondrial)
- PIP4K2C (phosphatidylinositol-5-phosphate 4-kinase type 2 gamma)
- PVT1 (Pvt1 oncogene)
- MARS1 (methionyl-tRNA synthetase 1)
- ENOSF1 (enolase superfamily member 1)
- DHX57 (DExH-box helicase 57)
- SSRP1 (structure specific recognition protein 1)
- MAP3K12 (mitogen-activated protein kinase kinase kinase 12)
- METTL1 (methyltransferase 1, tRNA methylguanosine)
- USP34 (ubiquitin specific peptidase 34)
- EEF1AKMT3 (EEF1A lysine methyltransferase 3)
- SRC (SRC proto-oncogene, non-receptor tyrosine kinase)
- OS9 (OS9 endoplasmic reticulum lectin)
- NFS1 (NFS1 cysteine desulfurase)
- TTI1 (TELO2 interacting protein 1)
- CTDSP2 (CTD small phosphatase 2)
- INTS1 (integrator complex subunit 1)
- SOS1 (SOS Ras/Rac guanine nucleotide exchange factor 1)
- IVD (isovaleryl-CoA dehydrogenase)
- TSPAN31 (tetraspanin 31)
- PTGIS (prostaglandin I2 synthase)
- CDK4 (cyclin dependent kinase 4)
- SLC27A5 (solute carrier family 27 member 5)
- RXYLT1 (ribitol xylosyltransferase 1)
- NDUFV1 (NADH:ubiquinone oxidoreductase core subunit V1)
- PFDN4 (prefoldin subunit 4)
- DIAPH2-AS1 (DIAPH2 antisense RNA 1)
- FKBP3 (FKBP prolyl isomerase 3)
- SS18 (SS18 subunit of BAF chromatin remodeling complex)
- UGDH (UDP-glucose 6-dehydrogenase)
- AIP (AHR interacting HSP90 co-chaperone)
- DYNC2LI1 (dynein cytoplasmic 2 light intermediate chain 1)
- MDH2 (malate dehydrogenase 2)
- B4GALNT1 (beta-1,4-N-acetyl-galactosaminyltransferase 1)
- TTLL5 (tubulin tyrosine ligase like 5)
- CPNE7 (copine 7)
- STAC (SH3 and cysteine rich domain)
- SHROOM2 (shroom family member 2)
- XYLB (xylulokinase)
- GPR143 (G protein-coupled receptor 143)
- COX11 (cytochrome c oxidase copper chaperone COX11)
- KRR1 (KRR1 small subunit processome component)
- EXOG (exo/endonuclease G)
- RPS6KB2 (ribosomal protein S6 kinase B2)
- CBX5 (chromobox 5)
- PITRM1 (pitrilysin metallopeptidase 1)
- FAHD2A (fumarylacetoacetate hydrolase domain containing 2A)
- LEPR (leptin receptor)
- IPO4 (importin 4)
- DHODH (dihydroorotate dehydrogenase (quinone))
- SLC22A3 (solute carrier family 22 member 3)
- SERTAD2 (SERTA domain containing 2)
- FANCL (FA complementation group L)
- AP3S1 (adaptor related protein complex 3 subunit sigma 1)
- M6PR (mannose-6-phosphate receptor, cation dependent)
- YBX3 (Y-box binding protein 3)
- GORASP1 (golgi reassembly stacking protein 1)
- NUDT1 (nudix hydrolase 1)
- TK2 (thymidine kinase 2)
- CLPB (ClpB family mitochondrial disaggregase)
- TMEM106B (transmembrane protein 106B)
- CLCF1 (cardiotrophin like cytokine factor 1)
- LAMA2 (laminin subunit alpha 2)
- PRORP (protein only RNase P catalytic subunit)
- ST3GAL2 (ST3 beta-galactoside alpha-2,3-sialyltransferase 2)
- STRA6 (signaling receptor and transporter of retinol STRA6)
- IL13RA2 (interleukin 13 receptor subunit alpha 2)
- PAPOLA (poly(A) polymerase alpha)
- AADAC (arylacetamide deacetylase)
- ABCA6 (ATP binding cassette subfamily A member 6)
- CRISP2 (cysteine rich secretory protein 2)
- MRPL12 (mitochondrial ribosomal protein L12)
- RARB (retinoic acid receptor beta)
- LAMC3 (laminin subunit gamma 3)
- ATP2C1 (ATPase secretory pathway Ca2+ transporting 1)
- HMOX1 (heme oxygenase 1)
- SPTBN2 (spectrin beta, non-erythrocytic 2)

Low expression (143):
BTG3, HS6ST1, HSPA13, GLI2, NOVA2, MSI1, ARVCF, VAMP2, KAT5, ACYP2, PSORS1C1, NEU2, CRLF1, ABCC8, INSR, JAG1, PRNP, IL36G, NDEL1, TAS2R3, WHR1, PER1, MCF2, OR12D3, TRAF3IP3,
PROX1, SCGB2A1, CDC16, SLC12A3, H3C3, CBX2, NXF1, GALNT4, WBP4, BCAS1, YPEL1, USP25, HSD17B2, XPO4, TSSK2, SNAPC2, SRPK3, ALDH1A2, HNRNPF, LIPC, GPR50, ANP32CP, PGAM2, ZNF696, CHRNA4,
ERP29, PDPK1, PHOX2A, VPS35, NVL, KCNK13, ERN1, CPN1, FOXD3, CSF1R, PGR, HOXD3, ZC3H13, DPF3, GNGT2, PSME4, MAGEL2, AKAP10, ING1, SPOCK2, PSPN, GABARAP, CBFA2T3, OGA, N4BP1,
SLC22A1, BNC1, SAP18, C9, CDX1, F2, ARHGEF7, GNMT, NDE1, ZNF442, FRS2, OSBP, DIAPH3, GCM2, LILRB1, HABP2, HCRTR1, ZNF451, TM4SF4, SELL, KRT34, BBC3, RXFP3, OR7E156P, LPL,
SRR, FBXW4, FBXO24, MYOD1, TLN2, TMEM11, POLR3F, CABP1, HS3ST3B1, ASCL2, BPESC1, TLR5, PYGM, ZFPL1, RNF113A, NXF3, FAM215A, ADGRL4, SOX3, SLC6A5, HHLA2, TAS2R1, OVOL2, H4C8, PGM5,
POLR2J2, ZNF654, ATP8A2, TNFSF18, HUS1, NXPE4, PSMC2, SNTG2, ECE2, USPL1, PSMC3, RPGRIP1, NCR1, NEUROD2, CXCL9, FSCN3, ZBTB3, CHGB

Gene set: NCI-H1792
disease: adenocarcinoma (lung primary) (Cell Line Ontology, CLO_0008019)
